# positive regulation of protein localization to endosome

Organism: Homo sapiens
Source: Gene Ontology annotations
Aspect: biological process
Evidence codes: IBA biological aspect of ancestor; IDA direct assay; IEA electronic annotation

Any process that activates or increases the frequency, rate or extent of protein localization to endosome.

Genes annotated directly (3):
- ABHD17A (abhydrolase domain containing 17A, depalmitoylase): involved in, IBA; IEA
- ABHD17B (abhydrolase domain containing 17B, depalmitoylase): involved in, IBA; IEA
- ABHD17C (abhydrolase domain containing 17C, depalmitoylase): involved in, IBA; IEA

Complexes and other annotated entities (1):
- Amyloid-beta protein 42 oligomeric complex: involved in, IDA (occurs in hippocampal neuron; has target start location plasma membrane; has target end location endosome; has input UniProtKB:P19492; has input UniProtKB:P19491) PMID:20032460

Further genes annotated to more specific terms (10):
- DTX3L (deltex E3 ubiquitin ligase 3L)
- EGF (epidermal growth factor)
- EZR (ezrin)
- MGAT3 (beta-1,4-mannosyl-glycoprotein 4-beta-N-acetylglucosaminyltransferase)
- MSN (moesin)
- NF2 (NF2, moesin-ezrin-radixin like (MERLIN) tumor suppressor)
- RDX (radixin)
- ROCK2 (Rho associated coiled-coil containing protein kinase 2)
- SORL1 (sortilin related receptor 1)
- VEGFA (vascular endothelial growth factor A)

Identifier: GO:1905668
Synonyms: positive regulation of protein localisation in endosome; positive regulation of protein localization in endosome; up regulation of protein localisation in endosome; up regulation of protein localization in endosome; up regulation of protein localization to endosome; up-regulation of protein localisation in endosome
Parent terms: is a positive regulation of protein localization; is a regulation of protein localization to endosome
Regulates: positively regulates protein localization to endosome
Child terms with annotated genes: positive regulation of protein localization to early endosome (10)
